# negative regulation of striated muscle contraction

Organism: Canis lupus familiaris
Source: Gene Ontology annotations
Aspect: biological process
Evidence codes: IEA electronic annotation

Any process that stops, prevents, or reduces the frequency, rate or extent of striated muscle contraction.

Genes annotated directly (1):
- GRK2 (G protein-coupled receptor kinase 2): involved in, IEA

Further genes annotated to more specific terms (2):
SRI, ADRB3

Identifier: GO:0045988
Synonyms: down regulation of striated muscle contraction; down-regulation of striated muscle contraction; downregulation of striated muscle contraction
Parent terms: is a regulation of striated muscle contraction; is a negative regulation of muscle contraction
Regulates: negatively regulates striated muscle contraction
Child terms with annotated genes: negative regulation of cardiac muscle contraction (2)
